A-type (transient outward) potassium channel activity
Mus musculus, Gene Ontology annotations

Enables the transmembrane transfer of a potassium ion by an outwardly-rectifying voltage-gated channel that produces a transient outward current upon a step change in membrane potential.

Identifier: GO:0005250
Parent terms: is a outward rectifier potassium channel activity
Aspect: molecular function
Evidence codes: IBA biological aspect of ancestor; IDA direct assay; IEA electronic annotation; IMP mutant phenotype; ISO sequence orthology; ISS sequence or structural similarity; NAS non-traceable author statement

Genes annotated directly (4):
- Kcnd1 (potassium voltage-gated channel, Shal-related family, member 1): enables, IDA PMID:11423117; IDA PMID:2034678; IBA; IEA; 1 more
- Kcnd2 (potassium voltage-gated channel, Shal-related family, member 2): enables, IDA PMID:10601491; IDA PMID:10818150; IMP PMID:18045912; IDA PMID:9734479; 4 more
- Kcnd3 (potassium voltage-gated channel, Shal-related family, member 3): contributes to, IEA; ISO | enables, IBA; ISO
- Kcnip2 (Kv channel-interacting protein 2): contributes to, ISO

Complexes and other annotated entities (1):
- Kv4.3-KChIP1 channel complex: enables, NAS PMID:17057713
